positive regulation of mitotic cell cycle
Rattus norvegicus, Gene Ontology annotations

Any process that activates or increases the rate or extent of progression through the mitotic cell cycle.

Identifier: GO:0045931
Synonyms: positive regulation of mitotic cell cycle progression; positive regulation of progression through mitotic cell cycle; up regulation of progression through mitotic cell cycle; up-regulation of progression through mitotic cell cycle; upregulation of progression through mitotic cell cycle
Parent terms: is a regulation of mitotic cell cycle; is a positive regulation of cell cycle
Regulates: positively regulates mitotic cell cycle
Child terms with annotated genes: positive regulation of mitotic cell cycle, embryonic (2); positive regulation of mitotic cell cycle phase transition (103); positive regulation of mitotic cell cycle DNA replication (1); negative regulation of mitotic DNA damage checkpoint (1)
Aspect: biological process
Evidence codes: IDA direct assay; IEA electronic annotation; IMP mutant phenotype; ISO sequence orthology; ISS sequence or structural similarity

Genes annotated directly (10):
- App (amyloid beta precursor protein): acts upstream of or within, ISO | involved in, ISS
- Aurka (aurora kinase A): involved in, ISS; ISO
- Birc5 (baculoviral IAP repeat-containing 5): involved in, ISS; ISO
- Dynlt3 (dynein light chain Tctex-type 3): involved in, IMP PMID:17289665
- Hmgb1 (high mobility group box 1): acts upstream of or within, IDA PMID:14744997
- Pafah1b1 (platelet-activating factor acetylhydrolase 1b, regulatory subunit 1): involved in, IMP PMID:11056532
- Pkn2 (protein kinase N2): involved in, ISS; ISO
- Prkca (protein kinase C, alpha): involved in, ISS; IEA; ISO
- Rgcc (regulator of cell cycle): involved in, IDA PMID:9756947
- Usp2 (ubiquitin specific peptidase 2): involved in, ISS; IEA; ISO

Genes annotated directly: acts upstream of or within, ISO (9):
- Abl1 (ABL proto-oncogene 1, non-receptor tyrosine kinase)
- Brca2 (BRCA2, DNA repair associated)
- Fgf10 (fibroblast growth factor 10)
- Nanog (Nanog homeobox)
- Poldip2 (DNA polymerase delta interacting protein 2)
- Ptpn11 (protein tyrosine phosphatase, non-receptor type 11)
- Shb (SH2 domain containing adaptor protein B)
- Stat5a (signal transducer and activator of transcription 5A)
- Stat5b (signal transducer and activator of transcription 5B)

Genes annotated directly: involved in, IEA; ISO (4):
- Ccnb1 (cyclin B1)
- Mdm2 (MDM2 proto-oncogene)
- Meis2 (Meis homeobox 2)
- Smoc2 (SPARC related modular calcium binding 2)

Genes annotated directly: involved in, ISO (15):
Asns, Ccdc57, Cdc25b, Dusp3, Eif4e, Eif4ebp1, Foxa1, Hsf1, Lgmn, Nkx3-1, Rps6kb1, Sphk1, Tal1, Ttl, Usp22

Further genes annotated to more specific terms (100):
Adam17, Adamts1, Aif1, Akt1, Anapc11, Anapc5, Anapc7, Ankrd17, Anp32b, Anxa1, Apex1, Brd4, Camk2d, Ccnd1, Ccnd2, Ccnd3, Ccne1, Ccne2, Cdc20, Cdc25a, Cdc7, Cdk1, Cdk4, Cenpe, Cpap,
Cpsf3, Crebbp, Cul3, Cul4a, Cul4b, Cyp1a1, Ddr2, Ddx3x, Dtl, Egfr, Eif4g1, Fbxo5, Fgfr1, Hes1, Hspa2, Kcna5, Klhl18, Kmt2e, Larp7, Lsm10, Lsm11, Mad1l1, Mad2l1bp, Mblac1, Mepce,
Mir124-1, Mir124-2, Mir124-3, Mir208a, Mir214, Mir221, Mir222, Mir295-1, Mir295-2, Mir29a, Mta3, Mtbp, Neurog1, Npb, Nsmce2, Pbx1, Pdgfb, Pim1, Plcb1, Plk1, Plrg1, Ppp1r10, Prap1, Rab11a, Rad51b,
Rad51c, Rb1, Rcc2, Rdx, Rgccl1, Rpl17, Rptor, Rrm1, Rrm2, Rrm2b, Sass6, Sin3a, Ska1, Ska3, Smarcd3, Stil, Stox1, Tert, Tfdp1, Tgfb1, Tmod3, Ube2c, Ube2e2, Vps4b, Wnt10b
